Organism: Homo sapiens
Source: Harmonizome dataset TargetScan Predicted Conserved microRNA Targets
Set type: microRNA
Association: target gene-microRNA associations predicted using conserved miRNA seed sequences
Measurement: association by computational motif search

Genes (135):
- ALDH1A2 (aldehyde dehydrogenase 1 family member A2)
- DDX3X (DEAD-box helicase 3 X-linked)
- NIPAL2 (NIPA like domain containing 2)
- CDK8 (cyclin dependent kinase 8)
- MIER1 (MIER1 transcriptional regulator)
- KLHL15 (kelch like family member 15)
- LEPROT (leptin receptor overlapping transcript)
- CAPN2 (calpain 2)
- NFIB (nuclear factor I B)
- CNOT6 (CCR4-NOT transcription complex subunit 6)
- TOX4 (TOX high mobility group box family member 4)
- TOPORS (TOP1 binding arginine/serine rich protein, E3 ubiquitin ligase)
- IRAG1 (inositol 1,4,5-triphosphate receptor associated 1)
- ZFHX4 (zinc finger homeobox 4)
- CPNE1 (copine 1)
- CDK6 (cyclin dependent kinase 6)
- UBQLN2 (ubiquilin 2)
- RP1L1 (RP1 like 1)
- GPR85 (G protein-coupled receptor 85)
- SHISA2 (shisa family member 2)
- ZC3H12B (zinc finger CCCH-type containing 12B)
- PHF8 (PHD finger protein 8)
- UBE2Q1 (ubiquitin conjugating enzyme E2 Q1)
- VAMP7 (vesicle associated membrane protein 7)
- NLGN4X (neuroligin 4 X-linked)
- C1orf122 (chromosome 1 open reading frame 122)
- ANKFY1 (ankyrin repeat and FYVE domain containing 1)
- ARL4A (ARF like GTPase 4A)
- NLGN4Y (neuroligin 4 Y-linked)
- PABPC1L2B (poly(A) binding protein cytoplasmic 1 like 2B)
- PABPC1L2A (poly(A) binding protein cytoplasmic 1 like 2A)
- MIMS1 (mitochondrial inner membrane structural 1)
- TMEM26 (transmembrane protein 26)
- ARHGEF7 (Rho guanine nucleotide exchange factor 7)
- EBF3 (EBF transcription factor 3)
- SNX4 (sorting nexin 4)
- SETDB1 (SET domain bifurcated histone lysine methyltransferase 1)
- MOSMO (modulator of smoothened)
- ZBTB44 (zinc finger and BTB domain containing 44)
- TMEM192 (transmembrane protein 192)
- SIN3A (SIN3 transcription regulator family member A)
- TMEM151B (transmembrane protein 151B)
- CASZ1 (castor zinc finger 1)
- STRIP2 (striatin interacting protein 2)
- LMAN1 (lectin, mannose binding 1)
- GLS (glutaminase)
- ASRGL1 (asparaginase and isoaspartyl peptidase 1)
- CBLB (Cbl proto-oncogene B)
- PAK5 (p21 (RAC1) activated kinase 5)
- ZFP14 (ZFP14 zinc finger protein)
- EPB41L4B (erythrocyte membrane protein band 4.1 like 4B)
- AMMECR1L (AMMECR1 like)
- CAMKV (CaM kinase like vesicle associated)
- AGO4 (argonaute RISC component 4)
- RAB10 (RAB10, member RAS oncogene family)
- KDM7A (lysine demethylase 7A)
- RFWD3 (ring finger and WD repeat domain 3)
- ZFAND3 (zinc finger AN1-type containing 3)
- TMED10 (transmembrane p24 trafficking protein 10)
- WDR82 (WD repeat domain 82)
- TUSC3 (tumor suppressor candidate 3)
- ANK3 (ankyrin 3)
- PCDH19 (protocadherin 19)
- RORA (RAR related orphan receptor A)
- ACTG1 (actin gamma 1)
- MKS1 (MKS transition zone complex subunit 1)
- SLC7A10 (solute carrier family 7 member 10)
- PDCL (phosducin like)
- BTG1 (BTG anti-proliferation factor 1)
- VCPIP1 (valosin containing protein interacting protein 1)
- PPP2R2A (protein phosphatase 2 regulatory subunit Balpha)
- CTBP1 (C-terminal binding protein 1)
- ABCB6 (ATP binding cassette subfamily B member 6 (LAN blood group))
- STYX (serine/threonine/tyrosine interacting protein)
- TMEM47 (transmembrane protein 47)
- SUZ12 (SUZ12 polycomb repressive complex 2 subunit)
- RAB5B (RAB5B, member RAS oncogene family)
- WBP1 (WW domain binding protein 1)
- KDM6B (lysine demethylase 6B)
- CAB39 (calcium binding protein 39)
- ARPC4 (actin related protein 2/3 complex subunit 4)
- ATXN2 (ataxin 2)
- UBN2 (ubinuclein 2)
- ADCY5 (adenylate cyclase 5)
- MPPED2 (metallophosphoesterase domain containing 2)
- GPR180 (G protein-coupled receptor 180)
- BTBD3 (BTB domain containing 3)
- IPO7 (importin 7)
- CLCC1 (chloride channel CLIC like 1)
- GDE1 (glycerophosphodiester phosphodiesterase 1)
- OXSR1 (oxidative stress responsive kinase 1)
- HELZ (helicase with zinc finger)
- FBXO11 (F-box protein 11)
- ABL2 (ABL proto-oncogene 2, non-receptor tyrosine kinase)
- ELMOD1 (ELMO domain containing 1)
- LMO4 (LIM domain only 4)
- PAFAH1B2 (platelet activating factor acetylhydrolase 1b catalytic subunit 2)
- CTSC (cathepsin C)
- CAPRIN1 (cell cycle associated protein 1)
- WIPF2 (WAS/WASL interacting protein family member 2)
- LRP3 (LDL receptor related protein 3)
- CBFA2T3 (CBFA2/RUNX1 partner transcriptional co-repressor 3)
- VASH1 (vasohibin 1)
- SPRY4 (sprouty RTK signaling antagonist 4)
- ANKRD13B (ankyrin repeat domain 13B)
- MOB3B (MOB kinase activator 3B)
- TMEM25 (transmembrane protein 25)
- FOXN3 (forkhead box N3)
- LRATD1 (LRAT domain containing 1)
- LRRTM2 (leucine rich repeat transmembrane neuronal 2)
- PPP1R12A (protein phosphatase 1 regulatory subunit 12A)
- PJA2 (praja ring finger ubiquitin ligase 2)
- IQSEC1 (IQ motif and Sec7 domain ArfGEF 1)
- LMTK1 (lemur tail kinase 1)
- CCDC117 (coiled-coil domain containing 117)
- SLC25A44 (solute carrier family 25 member 44)
- ZXDC (ZXD family zinc finger C)
- UBE2W (ubiquitin conjugating enzyme E2 W)
- PTGR3 (prostaglandin reductase 3)
- CALU (calumenin)
- DCP1A (decapping mRNA 1A)
- MAPK1 (mitogen-activated protein kinase 1)
- UNK (unk zinc finger)
- MAP6D1 (MAP6 domain containing 1)
- STRN (striatin)
- ZNF346 (zinc finger protein 346)
- PDP2 (pyruvate dehydrogenase phosphatase catalytic subunit 2)
- RBBP4 (RB binding protein 4, chromatin remodeling factor)
- BCL11A (BCL11 transcription factor A)
- NOVA1 (NOVA alternative splicing regulator 1)
- FGF1 (fibroblast growth factor 1)
- CLCN5 (Cl-/H+ antiporter 5)
- PLXNA1 (plexin A1)
- TET3 (tet methylcytosine dioxygenase 3)
- TNRC6B (trinucleotide repeat containing adaptor 6B)

Set: hsa-miR-621
microRNA 621. microRNAs (miRNAs) are short (20-24 nt) non-coding RNAs that are involved in post-transcriptional regulation of gene expression in multicellular organisms by affecting both the stability and translation of mRNAs. miRNAs are transcribed by RNA polymerase II as part of capped and polyadenylated primary transcripts (pri-miRNAs) that can be either protein-coding or non-coding. The primary transcript is cleaved by the Drosha ribonuclease III enzyme to produce an approximately 70-nt stem-loop precursor miRNA (pre-miRNA), which is further cleaved by the cytoplasmic Dicer ribonuclease to generate the mature miRNA and antisense miRNA star (miRNA*) products. The mature miRNA is incorporated into a RNA-induced silencing complex (RISC), which recognizes target mRNAs through imperfect base pairing with the miRNA and most commonly results in translational inhibition or destabilization of the target mRNA. The RefSeq represents the predicted microRNA stem-loop. [provided by RefSeq, Sep 2009] (NCBI Entrez Gene Database, 693206)
Link: http://www.targetscan.org/cgi-bin/targetscan/vert_70/targetscan.cgi?mirg=hsa-miR-621
